Organism: Homo sapiens
Source: Harmonizome dataset GeneRIF Biological Term Annotations
Set type: biological term
Association: gene-biological term associations from literature-supported statements describing functions of genes
Measurement: association by literature curation

Genes (27):
ADIPOQ, BCL2, BCL2L13, CERS5, FDFT1, HAS1, HAS2, HAS3, HYAL1, HYAL2, NANS, NOS1, NOS2, NOS3, OLR1, PDSS1, PDSS2, PTDSS1, PTDSS2, PTGES, PTGES2, PTGES3, PTGS1, PTGS2, SGMS1,
SGMS2, SLC35D2

Set: synthases
